# hydrolase activity, acting on carbon-nitrogen (but not peptide) bonds, in linear amides

Organism: Candida albicans SC5314
Source: Gene Ontology annotations
Aspect: molecular function
Evidence codes: IEA electronic annotation

Catalysis of the hydrolysis of any non-peptide carbon-nitrogen bond in a linear amide.

Genes annotated directly (3):
- CAALFM_C302060WA (uncharacterized protein): enables, IEA
- NIT2 (putative hydrolase): enables, IEA
- YDC1 (alkaline dihydroceramidase): enables, IEA

Further genes annotated to more specific terms (20):
HOS2, CAALFM_CR10170CA, BNA31, DAC1, CAALFM_C203700WA, CAALFM_C102740CA, DUR1,2, HST1, CAALFM_C114270WA, CAALFM_C201530CA, CAALFM_C110320WA, CAALFM_C404270WA, NIT3, CAALFM_CR06030CA, HDA1, PNC1, PNG2, RPD31, CDA2, SNO1

Identifier: GO:0016811
Parent terms: is a hydrolase activity, acting on carbon-nitrogen (but not peptide) bonds
Child terms with annotated genes: peptide-N4-(N-acetyl-beta-glucosaminyl)asparagine amidase activity (2); N-acetylglucosaminylphosphatidylinositol deacetylase activity (1); allophanate hydrolase activity (1); amidase activity (2); arylformamidase activity (2); chitin deacetylase activity (1); glutaminase activity (2); ureidoglycolate hydrolase activity (1); N-acetylglucosamine-6-phosphate deacetylase activity (1); N-acylsphingosine amidohydrolase activity (1); protein-malonyllysine demalonylase activity (1); tubulin deacetylase activity (1); omega-amidase activity (1); protein-N-terminal glutamine amidohydrolase activity (1); histone deacetylase activity, hydrolytic mechanism (3); protein asparagine deamidase activity (1)
